# spermatogenic failure 21

Organism: Rattus norvegicus
Source: Rat Genome Database disease ontology annotations
Evidence codes: ISO sequence orthology

A male infertility due to acephalic spermatozoa that is characterized by acephalic spermatozoa, reduced sperm number and impaired sperm motility that has material basis in homozygous mutation in the BRDT gene on chromosome 1p22.

Genes annotated directly (1):
- Brdt (bromodomain testis associated): ISO from OMIM; ISO from ClinVar PMID:25741868

Identifier: DOID:0070163
Synonyms: BRDT-RELATED CONDITION; SPGF21
Parent terms: is a autosomal recessive disease; is a male infertility due to acephalic spermatozoa
